Organism: Homo sapiens
Source: Harmonizome dataset GO Biological Process Annotations 2023
Set type: biological process
Association: gene-biological process associations from curated gene annotations
Measurement: association by literature curation

Genes (34):
- SUPT3H (SPT3 homolog, SAGA and STAGA complex component)
- TRRAP (transformation/transcription domain associated protein)
- ENY2 (ENY2 transcription and export complex 2 subunit)
- TAF6 (TATA-box binding protein associated factor 6)
- USP22 (ubiquitin specific peptidase 22)
- USP47 (ubiquitin specific peptidase 47)
- KAT2A (lysine acetyltransferase 2A)
- USP16 (ubiquitin specific peptidase 16)
- TAF5L (TATA-box binding protein associated factor 5 like)
- KAT2B (lysine acetyltransferase 2B)
- SUPT7L (SPT7 like, STAGA complex subunit gamma)
- SUPT20H (SPT20 homolog, SAGA complex component)
- TADA2B (transcriptional adaptor 2B)
- TAF5 (TATA-box binding protein associated factor 5)
- TADA3 (transcriptional adaptor 3)
- USP15 (ubiquitin specific peptidase 15)
- ATXN7 (ataxin 7)
- TAF2 (TATA-box binding protein associated factor 2)
- USP1 (ubiquitin specific peptidase 1)
- USP9X (ubiquitin specific peptidase 9 X-linked)
- SGF29 (SAGA complex associated factor 29)
- TAF6L (TATA-box binding protein associated factor 6 like)
- USP7 (ubiquitin specific peptidase 7)
- ATXN3 (ataxin 3)
- TAF10 (TATA-box binding protein associated factor 10)
- ATXN7L3 (ataxin 7 like 3)
- TAF9 (TATA-box binding protein associated factor 9)
- TAF12 (TATA-box binding protein associated factor 12)
- TAF7 (TATA-box binding protein associated factor 7)
- SF3B5 (splicing factor 3b subunit 5)
- TAF4 (TATA-box binding protein associated factor 4)
- TMEM98 (transmembrane protein 98)
- SF3B3 (splicing factor 3b subunit 3)
- RNF2 (ring finger protein 2)

Gene set: monoubiquitinated protein deubiquitination
The removal of the ubiquitin group from a monoubiquitinated protein. (Gene Ontology, GO_0035520)
Link: http://amigo.geneontology.org/amigo/term/GO_0035520
